Organism: Gallus gallus
Source: Gene Ontology annotations
Aspect: biological process
Evidence codes: IBA biological aspect of ancestor; IEA electronic annotation

Genes annotated directly: involved in, IBA (5):
- CCDC63 (coiled-coil domain containing 63)
- DNAH5L (dynein axonemal heavy chain 5-like)
- DNAH8 (dynein axonemal heavy chain 8)
- DNAI1 (dynein axonemal intermediate chain 1)
- DNAI2 (dynein axonemal intermediate chain 2)

Genes annotated directly: involved in, IBA; IEA (4):
LRRC6, ZMYND10, DNAAF5, DNAL1

Genes annotated directly: involved in, IEA (4):
- DNAAF1
- CCDC103 (coiled-coil domain containing 103)
- PIH1D3 (PIH1 domain containing 3)
- DNAH17 (dynein axonemal heavy chain 17)

GO term: outer dynein arm assembly
The aggregation, arrangement and bonding together of a set of components to form an axonemal dynein outer arm, an outer arm structure present on the outer doublet microtubules of ciliary and flagellar axonemes.
Identifier: GO:0036158
Synonyms: ODA assembly
Parent terms: is a axonemal dynein complex assembly
